UDP metabolic process (GO:0046048)
Caenorhabditis elegans, WormEnrichr library GO Biological Process AutoRIF Predicted zscore

Set type: genes predicted for the term from their co-expression with genes already linked to it

Genes (200):
aagr-1, aagr-2, AC3.5, acly-1, aco-2, acox-1.4, acs-1, acs-19, agef-1, alh-11, alh-3, ampd-1, asp-2, atln-1, atn-1, azin-1, B0303.11, bas-1, bcat-1, bckd-1B, C01B10.3, C05D12.3, C05D2.8, C14H10.3, C15H9.4,
C32F10.8, C44H9.6, C50D2.7, catp-7, cdap-2, cest-26, cest-31, cest-32, cest-4, chc-1, clec-160, cnnm-2, copa-1, copb-1, copb-2, copd-1, copg-1, coq-8, cpl-1, ctsa-1.1, dapk-1, dct-6, dhcr-24, dhs-3, dlat-1,
dlst-1, dsc-4, ears-1, eat-6, eelo-2, elo-3, emb-8, enol-1, epg-3, erm-1, exc-15, F28C1.3, F38B6.4, F42G2.2, F46B6.6, F46H5.7, F55H12.3, F56F10.1, fard-1, fat-2, fat-6, fce-1, fshr-1, gba-1, gcp-2.1,
gcst-1, gdh-1, gei-1, ges-1, gldi-2, glt-1, gly-3, gly-5, gly-7, gly-9, gon-2, gpdh-3, gsy-1, gta-1, hir-1, hmit-1.3, hpo-27, hpo-34, hrg-11.3, hrg-11.4, hsp-6, hum-1, hxk-2, inx-16, ipgm-1,
ipla-1, ipla-7, irg-7, itr-1, itx-1, K02D10.1, K02F3.2, K04A8.1, K08C7.1, K12H4.7, kcc-1, kcc-2, kdin-1, klf-1, kola-2, kola-5, lec-1, M01F1.4, marc-6, mars-1, math-26, mccc-1, men-1, mma-1, ncr-1,
ndg-4, nep-17, nhx-8, nkb-1, nuo-5, ogdh-1, ola-1, papl-1, par-1, pcp-1, pcp-3, pfas-1, pgm-1, pgm-2, pgp-3, pgp-9, pitr-1, pld-1, pod-2, pph-5, ptr-13, ptr-21, ptr-24, pyc-1, R07E3.1,
R09H10.5, R148.3, rme-1, rme-8, rskn-2, scav-1, sec-23, sec-24.1, sma-10, smp-2, snx-3, spin-1, spl-1, spl-3, sptl-1, T02C5.1, T04A8.7, T19D12.6, T21C9.6, T28F3.8, tat-5, tbc-14, tkt-1, tmem-135, tpi-1,
trak-1, tre-2, tre-3, tre-4, tsn-1, tyr-4, ugt-17, unc-116, uso-1, vha-6, wars-1, Y32F6A.4, Y37D8A.2, Y37E3.17, Y39A1A.22, Y41D4A.4, Y43C5A.2, Y47D9A.1, Y47G6A.5, Y53F4B.18, Y54F10AM.8, Y73B6BL.31, Y7A5A.1, zipt-2.1, zmp-4
